Transcription factor: CIC (capicua transcriptional repressor)
Species: Homo sapiens
Database: ChEA3 tissue library, other lower GI
Content: genes co-expressed with the factor in samples of this tissue

Co-expressed genes (300):
NCOR2, KHSRP, LTBP3, MLLT1, PKD1, PRRC2A, MAP7D1, ATN1, TNRC18, FBRS, TEAD3, MEGF8, WIZ, RAVER1, PRR12, SDF4, HCFC1, PLXNB2, ZDHHC8, MLXIP, SETD1B, ADGRA2, EMILIN1, LAMB2, CSNK1G2,
STRN4, CTB-50L17.10, DAB2IP, BCL9L, CIZ1, LTBP4, SDC3, TP53I11, SBF1, GRINA, AGRN, SEPTIN9, PIP5K1C, INTS1, SMTN, CLPTM1, COL6A2, SKI, NFIX, MGRN1, ULK1, PIK3R2, CAVIN1, MTSS2, THRA,
DMPK, DGCR2, PLEC, KDM6B, MEF2D, CALM3, TRAF7, PPP1R12C, ABL1, DBN1, SUPT6H, TTYH3, RAPGEF1, COL6A1, BAG6, ABCA2, ZNF865, MYL9, ZFAND3, PCNX3, SH3GL1, MAN2B1, SRF, SETD1A, PLXNA1,
TRIM8, PTBP1, RNF44, RAI1, SCAF1, TCF3, TSC22D4, TBC1D9B, DAG1, LLGL1, ADGRL1, RUSC2, FBRSL1, AGPAT1, PFN1, CARM1, LZTS2, SZRD1, MTA1, CNOT12, NECTIN2, MBD6, CLIP2, EPHB4, RP11-958N24.1,
STK11, DCHS1, TMEM94, NOTCH1, CYB5R3, EVI5L, DVL3, ACTN1, ERF, ATG2A, SPEG, PDLIM7, CLSTN1, PSKH1, CEP170B, SLC12A4, PPP6R1, IDUA, SLC39A13, PBXIP1, DOCK6, HDAC5, ZYX, SHISA5, CTDSP1,
SF3A1, MYO1C, TM9SF4, RIN3, EFNB1, U2AF2, MICALL1, H1-10, ARHGEF40, ARHGEF17, ZMIZ1, CLCN7, ZNRF2P1, RXRA, ALKBH5, AEBP1, CBX6, BAHCC1, UBA1, CHPF, DCTN1, NUCB1, STK40, SCARF2, CD99L2,
TLE5, SCAP, FHIP2B, GIT1, PHRF1, BCAR1, TOM1L2, POFUT2, GNAI2, SF1, CSK, H6PD, BTBD2, CHERP, NDST1, ATXN2L, ZNF687, PACS1, EIF4G1, PRKACA, GIPC3, AP2M1, PHF2, TPM2, MYO9B,
AKT1, IP6K1, HSPG2, ZBTB47, ARHGEF18, SEC16A, AHDC1, MBOAT7, PIEZO1, ADAMTS7, IQSEC1, MAPKAPK2, GATAD2A, MAP4, LRP10, NYAP1, LIMS2, PLPPR3, PRRC2B, GPSM1, LGALS3BP, MINK1, TNK2, TFE3, GLIS2,
TMEM250, PXN, KANK2, POLR2A, NCS1, PPARD, RUSF1, ARF1, NOP53, MIB2, FASN, FOXO6, COL5A1, COL16A1, NOTCH3, SLC38A10, FLII, SLC9A1, RRBP1, KLHDC3, ZC3H7B, REXO1, PHF1, GSK3A, CABIN1,
POM121, GNAO1, TRIP10, MXD4, LRP5, EPB41L1, INPPL1, UPF1, ANXA6, ZBTB4, NLGN2, ARAP1, RBM15B, WASF2, ATF4, UBE2I, LAMP1, RARA, ZNF777, MEIS3P2, ZNF512B, GNG8, TMEM214, DVL2, PDK2,
BIN1, KMT2B, MGAT1, ADGRB2, NECTIN1, COLGALT1, COL4A2, TNS1, PSD, ABHD17A, PLD3, AMDHD2, FURIN, HTRA3, ZFPM1, GRN, GRIK5, NTN3, TMEM259, EHD1, EHD2, DVL1, CTIF, TAOK2, ADD1,
MIDN, GBF1, JPH2, ACAP3, DAGLA, REPIN1, SREBF2, SGSH, CASKIN1, KCNH2, MRC2, IRF2BPL, SELENON, LMNA, GNA12, CDC42BPB, AMH, GAA, USP20, SNX33, ZNF358, LRP3, TYK2, MARK4, MED15
